# QR.ap nucleus

Organism: Caenorhabditis elegans
Source: WormBase anatomy annotations

nucleus of pedigree QR.ap

Genes expressed here (2):
- egl-13 (HMG box domain-containing protein;Transcription factor egl-13): WBPaper00044057
- egl-46 (Transcription factor egl-46): WBPaper00044057

Identifier: WBbt:0001656
Parent terms: is a nucleus; is a Nucleus; part of AQR
